LILRB2
Homo sapiens, miEAA, miRTarBase mature

microRNAs (29):
hsa-miR-3662 hsa-miR-146a-3p hsa-miR-301a-5p hsa-miR-362-3p hsa-miR-5702 hsa-miR-3191-5p hsa-miR-10b-3p hsa-miR-384 hsa-miR-190a-3p hsa-miR-603 hsa-miR-5571-3p hsa-miR-4653-5p hsa-miR-8485 hsa-miR-335-3p hsa-miR-301b-5p hsa-miR-5011-5p hsa-miR-377-3p hsa-miR-7975 hsa-miR-937-5p hsa-miR-138-1-3p hsa-miR-3921 hsa-miR-3941 hsa-miR-3920 hsa-miR-29a-5p hsa-miR-329-3p
hsa-miR-4789-5p hsa-miR-1252-3p hsa-miR-3685 hsa-miR-4789-3p
